Disease: birdshot chorioretinopathy
Species: Rattus norvegicus
Database: Rat Genome Database disease ontology annotations
Description: A posterior uveitis characterized by multiple small, hypopigmented, cream-colored choroidal lesions scattered symmetrically in the fundus primarily around the optic disc that presents in patients as blurred vision, floaters, photopsia, scotoma and nyctalopia.
Identifier: DOID:0111079
Synonyms: birdshot chorioretinitis; birdshot retinochoroiditis; birdshot retinochoroidopathy; BSCR; vitiliginous choroiditis
Parent terms: is a chorioretinitis; is a White Dot Syndromes
Evidence codes: ISO sequence orthology

Genes annotated directly (2):
- Il2 (interleukin 2): ISO PMID:21570674
- RT1-CE13 (RT1 class I, locus CE13): ISO PMID:3341436
